behavioral abnormality
Homo sapiens, Harmonizome dataset HPO Gene-Disease Associations

An abnormality of mental functioning including various affective, behavioural, cognitive and perceptual abnormalities. (Human Phenotype Ontology, HP_0000708)

Link: http://compbio.charite.de/hpoweb/showterm?id=HP:0000708
Set type: phenotype
Association: gene-phenotype associations by mapping disease genes to disease phenotypes
Measurement: association by data aggregation

Genes (686):
AASS, ABCA12, ABCA4, ABCC8, ABCD1, ACADS, ACOX1, ADA2, ADAM9, ADCY5, ADGRV1, ADNP, ADSL, AFF2, AGA, AGK, AGPAT2, AHDC1, AIP, AIPL1, AIRE, AKT1, ALAD, ALDH3A2, ALDH5A1,
ALMS1, ALPL, ALS2, AMT, ANK3, ANKRD11, AP1S2, AP3B1, AP4E1, AP4M1, APP, AQP2, ARFGEF2, ARG1, ARL2BP, ARL6, ARMC5, ARSA, ARVCF, ASAH1, ASL, ASPA, ASPM, ASS1, ATP10A,
ATP13A2, ATP1A3, ATP2A2, ATP5F1A, ATP7A, ATP7B, ATRX, ATXN10, AUH, AVP, AVPR2, B4GALNT1, BAZ1B, BCKDHA, BCKDHB, BCKDK, BCOR, BCR, BCS1L, BDNF, BEST1, BRAF, BSCL2, C19orf12, C4A,
C9orf72, CA4, CACNA1A, CACNA1F, CACNA2D4, CASR, CBS, CC2D1A, CCT5, CDH23, CDHR1, CDKL5, CEP152, CEP57, CERKL, CFAP418, CHD2, CHD7, CHMP2B, CHRNA2, CHRNA4, CHRNA7, CHST6, CIB2, CISD2,
CLDN16, CLIP2, CLN3, CLN6, CLN8, CLP1, CLRN1, CNGA1, CNGA3, CNGB1, CNGB3, CNNM4, CNTNAP2, COASY, COG4, COL1A1, COMT, COX10, COX15, CP, CPOX, CPS1, CPT1A, CRB1, CREBBP,
CRKL, CRX, CRYGC, CSF1R, CTCF, CTNS, CTSF, CTSH, CUL4B, CYFIP1, CYP27A1, CYP27B1, DBT, DCAF17, DCTN1, DDB2, DDC, DEAF1, DEPDC5, DHCR7, DHDDS, DISC2, DLAT, DLG3, DMPK,
DNA2, DNAJC5, DNMT1, DPAGT1, DPYD, DRD2, DRD5, DSG4, DUOX2, DUOXA2, DYM, DYRK1A, ECM1, EDNRA, EHMT1, EIF2B1, EIF2B2, EIF2B3, EIF2B4, EIF2B5, ELN, ELP1, EPG5, EPM2A, ERCC2,
ERCC6, EYS, EZH2, FAM161A, FBP1, FGD1, FGF14, FGFR1, FGFR2, FIG4, FLII, FMO3, FMR1, FOXC2, FOXE1, FOXG1, FOXP1, FOXRED1, FSCN2, FTL, FTSJ1, GABRD, GATA1, GATA3, GATA4,
GATM, GBA1, GBE1, GCDH, GCH1, GCSH, GFM1, GJB2, GJB6, GLA, GLDC, GLI3, GLRA1, GLRB, GM2A, GNA11, GNAQ, GNAS, GNAT2, GNE, GNS, GP1BB, GPHN, GPR143, GRIA3,
GRIN2A, GRIN2B, GRN, GSS, GTF2I, GTF2IRD1, GUCA1A, GUCA1B, GUCY2D, HARS1, HBB, HCN1, HCRT, HDAC4, HDAC8, HERC2, HESX1, HEXA, HGSNAT, HIRA, HLA-B, HLA-DQB1, HLA-DRB1, HLCS, HMBS,
HNF1B, HPRT1, HRAS, HSD17B10, HSPG2, HTT, IDH3B, IDS, IDUA, IFIH1, IGF1, IGF1R, IKBKG, IL10, IL12RB2, IL1RAPL1, IL23R, IMPDH1, IMPG2, INPP5E, ITM2B, IYD, JAK2, JPH3, KANSL1,
KCNAB2, KCNJ1, KCNJ10, KCNJ5, KCNQ2, KCNQ3, KCNT1, KCNV2, KDM5C, KDM6A, KIZ, KLHL7, KLLN, KMT2A, KNL1, KPTN, KRT81, KRT83, KRT86, L2HGDH, LEP, LEPR, LHCGR, LHX1, LHX3,
LHX4, LIAS, LIG4, LIMK1, LINS1, LMBRD1, LMNB1, LORICRIN, LRAT, LRMDA, LTBP2, LYST, MAGEL2, MAK, MAN1B1, MANBA, MAOA, MAPK1, MAPT, MBD5, MBTPS2, MC1R, MCOLN1, MECP2, MED12,
MEF2C, MEFV, MEIS2, MERTK, MFSD8, MGAT2, MITF, MLH1, MMADHC, MOG, MSH2, MSH6, MT-CO1, MT-CO2, MT-CO3, MT-ND1, MT-ND4, MT-ND5, MT-ND6, MT-TF, MT-TH, MT-TL1, MT-TQ, MT-TS1, MT-TS2,
MT-TW, MTHFR, MTPAP, MYO7A, NAA10, NAGA, NAGLU, NAGS, NALCN, NBN, NDE1, NDN, NDP, NDUFA10, NDUFA12, NDUFA2, NDUFA9, NDUFAF2, NDUFAF6, NDUFS3, NDUFS4, NDUFS7, NDUFS8, NEK2, NEXMIF,
NFIX, NGF, NHLRC1, NHS, NIPBL, NKX2-1, NKX2-5, NLGN4X, NMNAT1, NOD2, NOTCH3, NPC1, NPC2, NPHP1, NPHP3, NPHP4, NR2E3, NR3C1, NRL, NRXN1, NSD1, NSDHL, NSUN2, NTNG1, NTRK1,
NTRK2, OCA2, OCRL, OFD1, OPHN1, OPN1LW, OPN1MW, OTC, OTX2, P2RY11, PAH, PAK3, PANK2, PARK7, PAX8, PCARE, PCCA, PCCB, PCDH15, PCDH19, PCNA, PCNT, PCYT1A, PDE11A, PDE4D,
PDE6A, PDE6B, PDE6C, PDE6G, PDE6H, PDGFB, PDZD7, PER2, PEX1, PEX10, PEX11B, PEX12, PEX13, PEX14, PEX16, PEX19, PEX2, PEX26, PEX3, PEX5, PEX6, PGAP3, PGK1, PGM1, PIEZO2,
PIGL, PIGT, PIK3CA, PIKFYVE, PINK1, PITPNM3, PLA2G6, PLCD1, PMS2, PNP, PNPLA6, POC1B, POLG, POLH, POLR3A, POMGNT1, POMT1, POU1F1, PPOX, PPP2R2B, PPT1, PQBP1, PRCD, PRDM16, PREPL,
PRF1, PRKACA, PRKAR1A, PRKCG, PRNP, PRODH, PROKR2, PROM1, PROP1, PRPF3, PRPF31, PRPF4, PRPF6, PRPF8, PRPH2, PRPS1, PRRT2, PSEN1, PSEN2, PTCH1, PTEN, PTPN22, PTS, QDPR, RAB28,
RAB39B, RAD21, RAI1, RAX2, RBBP8, RBP3, RDH12, RFC2, RGR, RGS9, RGS9BP, RHO, RIMS1, RLBP1, RNF216, ROM1, RP1, RP2, RP9, RPE65, RPGR, RPGRIP1, RPS6KA3, RRM2B, SAG,
SAT1, SATB2, SCN1A, SCN2A, SCN8A, SDHA, SDHB, SDHC, SDHD, SEMA3E, SEMA4A, SEPSECS, SEPTIN9, SETD5, SGCE, SGSH, SH2B1, SH2B3, SHANK3, SIM1, SKI, SLC12A3, SLC12A6, SLC16A2, SLC19A3,
SLC20A2, SLC24A5, SLC25A1, SLC25A12, SLC25A19, SLC25A20, SLC26A4, SLC2A1, SLC2A3, SLC35A3, SLC39A4, SLC3A1, SLC45A2, SLC46A1, SLC52A2, SLC52A3, SLC5A2, SLC5A5, SLC6A19, SLC6A5, SLC6A8, SLC7A14, SLC7A7, SLC9A6, SLITRK1,
SMAD4, SMARCA2, SMARCB1, SMC1A, SMC3, SNCA, SNCB, SNRNP200, SNRPN, SOBP, SOD1, SOX2, SOX3, SPART, SPAST, SPATA7, SPG21, SPR, SPRED1, SRCAP, ST14, ST3GAL3, ST3GAL5, STAT4, STS,
STUB1, SUCLA2, SUOX, SURF1, SYN1, SYNGAP1, TACSTD2, TAFAZZIN, TARDBP, TAT, TBC1D7, TBL2, TBP, TBX1, TBX2, TBX4, TCF12, TCF4, TCN2, TG, TGFBI, THRA, THRB, TIMM8A, TK2,
TLR4, TMCO1, TMEM231, TMEM237, TMEM67, TMLHE, TNF, TNFRSF1A, TNFSF4, TNXB, TOPORS, TP63, TPO, TREM2, TREX1, TRHR, TRPV4, TSC1, TSC2, TSEN54, TSHB, TSHR, TTC19, TTC8, TTI2,
TUB, TUBB2B, TULP1, TWNK, TYR, TYROBP, UBE2A, UBE3A, UFD1, UNC119, UPF3B, UQCC2, UROC1, UROS, USH1C, USH1G, USH2A, USP9X, VDR, VHL, VPS13A, VPS53, WDR45, WDR62, WFS1,
WHRN, WNT10A, XPA, XPC, ZBTB20, ZC4H2, ZDHHC9, ZEB2, ZFYVE26, ZNF365, ZNF513
